muscle cell fate determination
Drosophila melanogaster, Gene Ontology annotations

The cell fate determination process in which a cell becomes capable of differentiating autonomously into a muscle cell regardless of its environment; upon determination, the cell fate cannot be reversed.

Identifier: GO:0007521
Parent terms: is a cell fate determination; part of muscle cell fate commitment
Aspect: biological process
Evidence codes: IDA direct assay; IEP expression pattern; IMP mutant phenotype

Genes annotated directly (5):
- N (Notch): involved in, IMP PMID:12756185
- how (held out wings): involved in, IDA PMID:9332381
- tup (tailup): involved in, IMP PMID:22949613
- CG9849 (uncharacterized protein): involved in, IMP PMID:14550529
- slou (slouch): involved in, IMP PMID:10498687; IEP PMID:1980118
